Organism: Homo sapiens
Source: Harmonizome dataset TargetScan Predicted Conserved microRNA Targets
Set type: microRNA
Association: target gene-microRNA associations predicted using conserved miRNA seed sequences
Measurement: association by computational motif search

Genes (438):
CPN1, CLK1, HAND2, CCDC106, NAV2, CADPS, SOCS3, GRPEL2, DCP2, SPTLC2, PIGX, OLAH, CEP57, ZNF521, CHMP4B, COBLL1, BCCIP, SORBS1, B4GALNT4, ENPEP, MAFB, CC2D2B, RPS20, PAXBP1, ABCB10,
CCNG2, PBX1, SPRED2, PLSCR4, TNS3, CIT, CRELD2, GPR39, NDEL1, UBE3D, NKAIN2, SEM1, ZNF81, MAD2L1, ERRFI1, TRAPPC13, DLST, IARS2, TMEM248, ARID1A, DMAC2L, ZMIZ1, LGALSL, CYTH3, BDNF,
PM20D2, CDH8, MAP3K20, PARD3B, SLC2A1, TRHDE, TOB2, FLRT2, CREBBP, UBE2E1, NDP, MBNL2, ACTR5, ACVR1C, AOC3, REEP3, DMTF1, MREG, FAM169A, SPIN4, CDYL, FAM177A1, NRK, TRERF1, TRAPPC11,
LRRC66, LRRTM3, GOLT1B, DPP10, PTPN21, MAML3, SLC35B4, CSGALNACT2, TBL1X, BNC1, TMEM47, MYB, ADARB1, PAX7, PCSK2, ANKRD17, ZCCHC18, NSD2, CITED2, OXNAD1, APPBP2, EPB41L4B, TFAP2A, TRIO, ACKR3,
AKIRIN1, TRA2B, SVEP1, STRN, LYST, TARDBP, RAPH1, THOC2, TAOK2, FBXO11, HEG1, MYRIP, PTBP2, ADAMTSL3, PCDH9, BTAF1, PDCD6IP, BAG4, THSD7A, STYX, HSPA4L, TANC1, EGR1, ZNRF2, SNTN,
RAB6A, CCDC83, CD276, TMEM43, KCNIP3, ZFX, MCMBP, RASSF8, PLCXD3, INO80D, WASF2, LCORL, PLA2R1, VAT1L, COX11, RREB1, PBX3, LCOR, CLMP, RBBP4, VCPIP1, CKS2, GRSF1, ELAVL2, UFL1,
ELOVL7, STAG3L4, LDLRAP1, CLOCK, TUSC3, BAG5, BMPR1B, PICALM, FAM13A, NEUROD1, TSPAN9, UBR3, KDM7A, MEF2A, VAPB, CHURC1, PRUNE2, STXBP5L, ZBTB41, NDN, PRKAA1, SELENOT, UBP1, SAMD12, EPB41L3,
NRG3, ADAMTS5, FBXO30, TTYH3, RASSF3, EMP2, RAI1, ZBTB20, ATP6V0A2, KIAA0232, GEN1, PRKAA2, LRRTM1, SERP1, OR51E1, MATCAP2, CDH11, PSMB2, ZNF365, ATPAF1, MTFR1, PACSIN2, GID4, FUT9, NTN1,
INTS6L, ARID4A, TMBIM6, ZFY, FOXO1, C2orf69, RBFOX3, ADCY9, YAF2, TCF7L1, EIF4E3, BBX, DCUN1D5, LHX1, RABEP1, PLPPR5, BRPF3, MSN, MEX3B, CPD, MYO5A, ACOT13, OSBPL11, TRIM13, VTA1,
SUPT6H, CENPA, KDM6A, GPBP1L1, PGRMC2, EPHA5, CRK, PLEKHA7, ST13, ANKRD44, ANGPT2, NCOR2, FLRT3, TLE4, TMEM132E, TTC7B, EYA4, NUDCD1, KIAA1671, NHLRC2, ANKRD40, OSTM1, ZBTB24, FBN1, MACROD2,
NABP1, GABRA4, HMG20A, FAXC, ZDHHC20, SETD5, NEFL, PRPF40A, RBMS3, RC3H1, CYCS, UTP15, SHC3, ABL2, PTBP3, NEGR1, FLVCR2, UBE2R2, CHD4, ACOX1, KCMF1, PPM1D, TBC1D13, OTUD3, KIRREL1,
TENT4B, ARID1B, ESYT2, SLCO3A1, ANKS1A, TXNDC15, RBM4, KDR, NFYA, HACE1, GPAM, HIC2, TRAF3, FIBIN, PCGF3, EIF1AX, RERG, KCNG3, FOXJ3, CBFB, IRS1, AP3M1, TNFAIP1, TMEM229B, SNAP23,
LIMS1, KMO, MARCHF6, FUT8, PUM2, ZFHX3, LHX6, GNS, TENT5D, CDK6, TRAF6, BORCS7, LNPK, RAB11FIP1, DDX6, UBE2K, ARHGEF37, HTR1D, MID2, FAM20C, CPEB3, NLN, SMG1, STARD9, SKI,
UBE2L3, SLC24A4, ASXL2, FOXN2, MAPRE1, HLTF, ALDH5A1, GAB1, DPY19L3, ATG12, TNFSF14, SEC62, SLC9A2, AQP3, TNRC6C, MIER3, PDE3B, SETBP1, PDAP1, ANKRD52, FXR1, NR2F2, LIMD2, GNG2, CCDC141,
ETV1, PGM3, FZD4, AGBL5, KCNJ10, DDX3X, KCNA1, MIDEAS, CNBP, MAP3K3, SYT9, ZKSCAN5, ANKRD12, TENM1, FBXO36, TNPO1, PCNX1, PAG1, ERG, ST6GAL2, PLA2G12A, CREB5, ESRRG, PTAR1, AP4E1,
DNAJC3, FAM234B, RPGRIP1L, ASB13, TPRG1, WNT5A, CYB561D1, ARRDC4, RAB14, SRSF1, SLAIN2, SPRED1, ONECUT2, KIF1C, PI15, PRTG, PGM2L1, SERTAD2, SAMD8, GDAP2, INSR, SLF2, ATP2B4, ZFAND5, SLC24A2,
ENTREP2, L2HGDH, CNOT6L, ZDBF2, GREM1, CEP350, ESR1, KCNN3, TET3, IL17RD, RAB11A, LRRC4, DGKE, RUNX1T1, CCND2, MEGF11, PLAGL2, ELK4, ZNF805, EXOC5, FBXL20, MEX3A, BCL7A, SPTY2D1, CBX5,
SPRY3, LRRC8B, NUFIP2, TEAD1, MED13, AFF2, ZKSCAN8, TBC1D15, UHMK1, IGF2BP1, KPNA1, CANX, EYA3

Gene set: hsa-miR-4427
Link: http://www.targetscan.org/cgi-bin/targetscan/vert_70/targetscan.cgi?mirg=hsa-miR-4427
